ClinVar Gene-Phenotype Associations
Organism: Homo sapiens
Source: Harmonizome
SNP-phenotype associations curated by ClinVar users from various sources

Ulnar-mammary syndrome: TBX3
Congenital disorder of glycosylation type 2J: COG4
Antley-Bixler syndrome with genital anomalies and disordered steroidogenesis: POR
Spondylocarpotarsal synostosis syndrome: FLNB
Charcot-Marie-Tooth disease, dominant intermediate C: YARS1
Primrose syndrome: ZBTB20
Microcephaly with mental retardation and digital anomalies: RBBP8
Chondrodysplasia with joint dislocations, GPAPP type: BPNT2
Familial infantile myasthenia: CHAT
Rapadilino syndrome: RECQL4
Plasminogen deficiency, type I: PLG
Cardiomyopathy:Cardiomyopathy: TNNT2
Generalized dominant dystrophic epidermolysis bullosa: COL7A1
  Generalized dominant dystrophic epidermolysis bullosa (DDEB-gen) is a subtype of dystrophic epidermolysis bullosa (DEB, see this term), formerly known as DDEB, Pasini and Cockayne-Touraine types, characterized by generalized blistering, milia formation, atrophic scarring, and dystrophic nails. (Orphanet Rare Disease Ontology, Orphanet_231568)
Short-sleeper: BHLHE41
Hyperparathyroidism, neonatal severe: CASR
Joubert syndrome 17: CPLANE1
Reynolds syndrome: LBR
  Reynolds syndrome (RS) is an autoimmune disorder characterized by the association of primary biliary cirrhosis (PBC) with limited cutaneous systemic sclerosis (lcSSc) (see these terms). (Orphanet Rare Disease Ontology, Orphanet_779)
Rubinstein-Taybi syndrome: CREBBP
  An autosomal dominant disease characterized by short stature, moderate to sever intellectual disability, distinctive facial features and broad thumbs and first toes; additionally it can include eye abnormalities, heart and kidney defects, dental problems and obesity. (Human Disease Ontology, DOID_1933)
Skin/hair/eye pigmentation, variation in, 1: HERC2, OCA2
Senior-Loken syndrome 4: NPHP4
Megaloblastic anemia due to inborn errors of metabolism: AMN, CUBN
THIAMINE METABOLISM DYSFUNCTION SYNDROME 5 (EPISODIC ENCEPHALOPATHY TYPE): TPK1
Breast-ovarian cancer, familial 1: BRCA1
Congenital glucose-galactose malabsorption: SLC5A1
Cerebral palsy, spastic quadriplegic, 6: AP4S1
Majeed syndrome: LPIN2
Spinocerebellar ataxia, autosomal recessive 14: SPTBN2
Spastic ataxia Charlevoix-Saguenay type: SACS
Greig cephalopolysyndactyly syndrome: GLI3
  An acrocephalosyndactylia that has_material_basis_in mutation in the GLI3 gene which results_in abnormal development located_in limb, located_in head, located_in face. (Human Disease Ontology, DOID_14761)
Turcot syndrome: MSH6, PMS2
